short-rib thoracic dysplasia 11 with or without polydactyly
Homo sapiens, Rat Genome Database disease ontology annotations

An asphyxiating thoracic dystrophy that has material basis in homozygous or compound heterozygous mutation in the WDR34 gene on chromosome 9q34.

Identifier: DOID:0110095
Synonyms: SRTD11
Parent terms: is a asphyxiating thoracic dystrophy; is a autosomal recessive disease
Evidence codes: IAGP association of genotype and phenotype

Genes annotated directly (1):
- DYNC2I2 (dynein 2 intermediate chain 2): IAGP from ClinVar; IAGP from OMIM; IAGP from ClinVar PMID:16199547; 5 more
